Organism: Mus musculus (genes given as human orthologs)
Source: Harmonizome dataset MPO Gene-Phenotype Associations
Set type: phenotype
Association: gene-phenotype associations from phenotyping studies of knockout mice
Measurement: association by various assays depending on phenotype

Genes (31):
ACVRL1, AXIN1, CXADR, EFNB2, ETV6, F3, FOSL1, FOXO1, GATA1, GATA2, GNA13, IFT38, JAG1, LEMD3, MECOM, NODAL, NRG1, PNPLA6, PTPRB, RPGRIP1L, RSPO3, S1PR1, SHC1, SLC8A1, SMAD1,
SOS1, SPINT1, TCF7L1, TGFBR2, XBP1, XIAP

Gene list: enlarged pericardium
extended fibroserous membrane covering the heart and beginning of the great vessels (Mammalian Phenotype Ontology, MP_0000291)
Link: http://www.informatics.jax.org/searches/Phat.cgi?id=MP:0000291
